COBL (Homo sapiens): relations recorded in MSigDB transcription factor motif sets

COBL has its expression controlled by JUN; KLF12; MYOD1; NFE2; TCF3.